Organism: Mus musculus
Source: Mouse Genome Informatics, Mammalian Phenotype annotations of single-gene genotypes

Genes whose perturbation gives this phenotype (6):
- Disc1 (disrupted in schizophrenia 1): Disc1<Rgsc1393>/Disc1<Rgsc1393> PMID:17481393; Disc1<Rgsc1390>/Disc1<Rgsc1390> PMID:17481393; Disc1<Rgsc1390>/Disc1<+> PMID:17481393
- Drd2 (dopamine receptor D2): Drd2<tm1Low>/Drd2<tm1Low> PMID:15061865
- Grm5 (glutamate receptor, metabotropic 5): Grm5<tm1.2Jixu>/Grm5<tm1.2Jixu> PMID:19321764
- Pde10a (phosphodiesterase 10A): Pde10a<tm1Dgen>/Pde10a<tm1Dgen> PMID:24698799
- Slc6a1 (solute carrier family 6 (neurotransmitter transporter, GABA), member 1): Slc6a1<tm1Mlit>/Slc6a1<tm1Mlit> PMID:23922840
- Stx1a (syntaxin 1A (brain)): Stx1a<tm1Tfuj>/Stx1a<tm1Tfuj> PMID:20576034; Stx1a<tm1Tfuj>/Stx1a<+> PMID:20576034

Phenotype: abnormal latent inhibition of conditioning behavior
anomaly in the impairment in a conditioned response seen after repeated unpaired presentations of the conditioned stimulus prior to pairing it with the unconditioned stimulus
Identifier: MP:0006299
Synonyms: abnormal latent inhibition of conditioning behaviour
Parent terms: is a abnormal associative learning
